GO term: protein localization to lipid droplet
Species: Caenorhabditis elegans
Database: Gene Ontology annotations
Description: A process in which a protein is transported to, or maintained in, a location on or within a lipid droplet.
Identifier: GO:1990044
Synonyms: protein localisation to adiposome; protein localisation to lipid body; protein localisation to lipid droplet; protein localisation to lipid particle; protein localization to adiposome; protein localization to lipid body
Parent terms: is a protein localization to organelle
Aspect: biological process
Evidence codes: IBA biological aspect of ancestor

Genes annotated directly (2):
- aak-1 (5'-AMP-activated protein kinase catalytic subunit alpha-1): involved in, IBA
- aak-2 (5'-AMP-activated protein kinase catalytic subunit alpha-2): involved in, IBA
